Organism: Rattus norvegicus
Source: Gene Ontology annotations
Aspect: biological process
Evidence codes: IEA electronic annotation; ISO sequence orthology; ISS sequence or structural similarity

Genes annotated directly (7):
- Cops3 (COP9 signalosome subunit 3): involved in, IEA; ISO
- Kmt5a (lysine methyltransferase 5A): involved in, ISO
- Npm1 (nucleophosmin 1): acts upstream of or within, ISO
- Smyd2 (SET and MYND domain containing 2): involved in, ISS; IEA; ISO
- Sox4 (SRY-box transcription factor 4): involved in, ISO
- Tp53 (tumor protein p53): acts upstream of or within, ISO
- Zmpste24 (zinc metallopeptidase STE24): acts upstream of or within, ISO

Further genes annotated to more specific terms (31):
- Ankrd1 (ankyrin repeat domain 1)
- Atm (ATM serine/threonine kinase)
- Atr (ATR checkpoint kinase)
- Cd44 (CD44 molecule)
- Cd74 (CD74 molecule)
- Cdkn2a (cyclin-dependent kinase inhibitor 2A)
- Ddx5 (DEAD-box helicase 5)
- Dyrk1a (dual specificity tyrosine phosphorylation regulated kinase 1A)
- Dyrk3 (dual specificity tyrosine phosphorylation regulated kinase 3)
- Eef1e1 (eukaryotic translation elongation factor 1 epsilon 1)
- Hic1 (HIC ZBTB transcriptional repressor 1)
- Ing4 (inhibitor of growth family, member 4)
- Kdm1a (lysine demethylase 1A)
- Marchf7 (membrane associated ring-CH-type finger 7)
- Mdm2 (MDM2 proto-oncogene)
- Mif (macrophage migration inhibitory factor)
- Pcbp4 (poly(rC) binding protein 4)
- Pla2r1 (phospholipase A2 receptor 1)
- Pmaip1 (phorbol-12-myristate-13-acetate-induced protein 1)
- Psmd10 (proteasome 26S subunit, non-ATPase 10)
- Pttg1ip (PTTG1 interacting protein)
- Rpl26 (ribosomal protein L26)
- Senp2 (SUMO specific peptidase 2)
- Sirt1 (sirtuin 1)
- Snai1 (snail family transcriptional repressor 1)
- Snai2 (snail family transcriptional repressor 2)
- Spred1 (sprouty-related, EVH1 domain containing 1)
- Spred2 (sprouty-related, EVH1 domain containing 2)
- Twist1 (twist family bHLH transcription factor 1)
- Zfp385a (zinc finger protein 385A)
- Znhit1 (zinc finger, HIT-type containing 1)

GO term: regulation of DNA damage response, signal transduction by p53 class mediator
Any process that modulates the frequency, rate or extent of the cascade of processes induced by the cell cycle regulator phosphoprotein p53, or an equivalent protein, in response to the detection of DNA damage.
Identifier: GO:0043516
Synonyms: regulation of p53 induced by DNA damage response
Parent terms: is a regulation of cellular response to stress; is a regulation of signal transduction by p53 class mediator
Regulates: regulates DNA damage response, signal transduction by p53 class mediator
Child terms with annotated genes: positive regulation of DNA damage response, signal transduction by p53 class mediator (15); negative regulation of DNA damage response, signal transduction by p53 class mediator (16)
